Gene set: GOBP_GLYCOSPHINGOLIPID_METABOLIC_PROCESS
Species: Mus musculus
Database: MSigDB 2026.2.Mm, GO biological process
Description: glycosphingolipid metabolic process
Exact source: GO:0006687

Members (66):
St8sia6, Itgb8, Sptlc1, B4galnt1, Fut4, Degs1l, B4galt4, Crem, Gm6993, Psap, Gba2, Lct, Gm2a, Gba1, Sptlc2, Ugt8a, St6galnac3, St3gal1, Neu2, Naglu, Neu1, Bax, St3gal2, Fa2h, Glb1,
Map7, St8sia5, Gla, A4galt, Galc, Prkcd, St3gal3, St8sia2, Neu3, B4galt5, Neu4, St6galnac5, Cers2, Gbgt1, Degs1, B3galt4, St8sia4, Cln6, Fut9, Hexa, Kit, B4galt6, Hexb, Gltp, B3galt1,
St6galnac1, Ugcg, Plekha8, St8sia3, Sgms1, St6galnac6, Abca2, Sptssa, St6galnac4, B4galt3, Gal3st1, Kdsr, A3galt2, Tm9sf2, B3galt2, Arsa
